GSK2593067A
Homo sapiens, Probes & Drugs

Targets (12):
- EIF2AK3 (eukaryotic translation initiation factor 2 alpha kinase 3): biochemical pActivity 9.05
- STK4 (serine/threonine kinase 4): inhibitor; biochemical pActivity 6.11
- PIK3CD (phosphatidylinositol-4,5-bisphosphate 3-kinase catalytic subunit delta): inhibitor; biochemical pActivity 6.71
- EPHB6 (EPH receptor B6): inhibitor; biochemical pActivity 6.28
- MAP4K2 (mitogen-activated protein kinase kinase kinase kinase 2): inhibitor; biochemical pActivity 6.7
- RIPK2 (receptor interacting serine/threonine kinase 2): inhibitor; biochemical pActivity 6.07
- ABL1 (ABL proto-oncogene 1, non-receptor tyrosine kinase): inhibitor; biochemical pActivity 5.81
- MAP4K5 (mitogen-activated protein kinase kinase kinase kinase 5): inhibitor; biochemical pActivity 6.17
- STK3 (serine/threonine kinase 3): inhibitor; biochemical pActivity 5.93
- AURKB (aurora kinase B): inhibitor; biochemical pActivity 5.91
- LCK (LCK proto-oncogene, Src family tyrosine kinase): inhibitor; biochemical pActivity 6.08
- MAP4K3 (mitogen-activated protein kinase kinase kinase kinase 3): inhibitor; biochemical pActivity 5.66
